NONHSAG048240
Homo sapiens, miEAA, NPInter mature

microRNAs (41):
hsa-miR-429, hsa-miR-301b-3p, hsa-miR-199b-5p, hsa-miR-33b-3p, hsa-miR-3129-5p, hsa-miR-449b-3p, hsa-miR-3118, hsa-miR-520d-5p, hsa-miR-200b-5p, hsa-miR-449a, hsa-miR-543, hsa-miR-181b-3p, hsa-miR-520e-3p, hsa-miR-302d-3p, hsa-miR-372-3p, hsa-miR-18a-3p, hsa-miR-302e, hsa-miR-301a-3p, hsa-miR-520a-5p, hsa-miR-487a-3p, hsa-miR-33a-3p, hsa-miR-199a-5p, hsa-miR-200c-3p, hsa-miR-130b-3p, hsa-miR-373-3p,
hsa-miR-3666, hsa-miR-4262, hsa-miR-130a-3p, hsa-miR-20b-3p, hsa-miR-302a-3p, hsa-miR-454-3p, hsa-miR-106a-3p, hsa-miR-34c-5p, hsa-miR-154-3p, hsa-miR-34a-3p, hsa-miR-520b-3p, hsa-miR-302b-3p, hsa-miR-520c-3p, hsa-miR-4295, hsa-miR-134-5p, hsa-miR-93-3p
